Organism: Homo sapiens
Source: Harmonizome dataset DGIdb Drug Targets 2026
Set type: drug
Association: protein-drug associations by data aggregation and curation
Measurement: association by data aggregation

Genes (34):
UGT2B17, SLC22A7, LST1, PLCG1, GDF15, TNFRSF11A, LTA, PLA2G4A, CCL17, UGT1A6, SLC36A1, UGT2B7, UGT1A10, ALB, GGT1, ANPEP, ASIC3, MPO, DDIT3, TARDBP, COX8A, TRPM3, PTGS1, ABCC2, HIF1A,
PTGS2, CYP2C9, PRL, TNF, PPARG, CYP2C19, CYP3A4, CYP1A2, CYP2D6

Gene list: DICLOFENAC SODIUM
Link: https://dgidb.org/results?searchType=drug&searchTerms=DICLOFENAC SODIUM
